Relations of Homo sapiens MECP2 in curated interaction databases, through Pathway Commons

MECP2 interacts with AAMP (BIND) [PMID 14633992]; ABHD17C (IntAct) [PMID 32814053]; ADIPOQ (BIND) [PMID 14633992]; AIM2 (IntAct/BioGRID) [PMID 25665578]; AKT1S1 (BIND) [PMID 14633992]; AP2B1 (IntAct) [PMID 32814053]; AP4S1 (IntAct/BioGRID) [PMID 26496610]; APEX1 (BioGRID) [PMID 34079125]; APOA1 (BIND) [PMID 14633992]; ARHGAP22 (IntAct/BioGRID) [PMID 32203420]; ARHGAP23 (BioGRID) [PMID 32203420]; ARHGEF16 (BioGRID) [PMID 32203420]; ARHGEF19 (BIND/BioGRID) [PMID 14633992, 32203420]; ARHGEF39 (BIND) [PMID 14633992]; ARHGEF5 (BioGRID) [PMID 32203420]; ARPC4 (BIND) [PMID 14633992]; ASB3 (IntAct) [PMID 32814053]; ASIC4 (BIND) [PMID 14633992]; ATF2 (BIND) [PMID 15546613]; ATM (BIND) [PMID 14633992]; ATP1B1 (BIND) [PMID 14633992]; ATP5IF1 (IntAct) [PMID 32814053]; ATRX (IntAct) [PMID 17296936]; ATXN2L (BioGRID) [PMID 24981860]; BAX (BIND) [PMID 14633992].
MECP2 interacts with BAZ1A (IntAct/BioGRID) [PMID 28514442, 33961781, 35271311]; BBC3 (BIND) [PMID 14633992]; BBX (IntAct/BioGRID) [PMID 28514442, 33961781]; BCL2L11 (BIND) [PMID 14633992]; BGLAP (BIND) [PMID 14633992]; BIRC2 (BIND) [PMID 14633992]; BIRC3 (BIND) [PMID 14633992]; BLM (IntAct/BioGRID) [PMID 28514442, 33961781]; BLVRB (BIND) [PMID 14633992]; BMI1 (IntAct) [PMID 34316702]; BRD3 (BioGRID) [PMID 30554943, 31753913]; BRD4 (BioGRID) [PMID 31239290]; BRINP2 (BIND) [PMID 14633992]; BRIX1 (IntAct/BioGRID) [PMID 28514442, 33961781]; BRK1 (IntAct) [PMID 32814053]; BTF3 (BioGRID) [PMID 33644029]; C18orf21 (IntAct/BioGRID) [PMID 28514442, 33961781]; C1orf35 (BIND/BioGRID) [PMID 14633992, 24981860]; CACFD1 (BIND) [PMID 14633992]; CAT (BioGRID) [PMID 22939629]; CBX1 (BioGRID) [PMID 22615490]; CBX3 (BioGRID) [PMID 22615490, 34079125]; CBX5 (BioGRID) [PMID 17698499, 22615490]; CCDC14 (BIND) [PMID 14633992]; CCL27 (BIND) [PMID 14633992].
MECP2 interacts with CCNA2 (BIND) [PMID 14633992]; CCND1 (BIND) [PMID 14633992, 15870696]; CCNT1 (IntAct/BioGRID) [PMID 24981860]; CD209 (BIND) [PMID 14633992]; CD82 (BIND) [PMID 14633992]; CDC14B (BIND) [PMID 14633992]; CDC20 (BIND) [PMID 14633992]; CDC42 (IntAct/BioGRID) [PMID 26496610]; CDC42EP5 (BIND) [PMID 14633992]; CDKL5 (BioGRID) [PMID 15917271]; CDKN2A (BIND) [PMID 14633992]; CEBPZ (IntAct/BioGRID) [PMID 28514442, 33961781]; CEL (BIND) [PMID 14633992]; CENPA (BioGRID) [PMID 34079125]; CENPE (BIND) [PMID 14633992]; CENPV (IntAct/BioGRID) [PMID 28514442, 33961781]; CHMP1A (IntAct/BioGRID) [PMID 28514442, 33961781]; CHMP4B (IntAct/BioGRID) [PMID 26496610]; CHRAC1 (BioGRID) [PMID 35271311]; CKAP4 (BioGRID) [PMID 24981860]; CKS2 (BIND) [PMID 14633992]; CLASP2 (BIND) [PMID 14633992]; CNOT3 (BIND) [PMID 14633992]; COP1 (BIND) [PMID 14633992]; COPS3 (IntAct) [PMID 32814053].
MECP2 interacts with COX5B (BIND) [PMID 14633992]; CPSF7 (BioGRID) [PMID 24981860]; CRAT (BIND) [PMID 14633992]; CREB1 (BIND/IntAct/BioGRID) [PMID 14633992, 25609649]; CSNK1D (BioGRID) [PMID 24981860]; CSRP1 (BIND) [PMID 14633992]; CSTF3 (BIND) [PMID 14633992]; CTCF (BIND) [PMID 15669143]; CTDSPL (BIND) [PMID 14633992]; CTNNB1 (IntAct) [PMID 32814053]; CTSD (BIND) [PMID 14633992]; CTTN (BioGRID) [PMID 24981860]; CXCL10 (BIND) [PMID 14633992]; CXCL8 (BIND) [PMID 14633992]; CYFIP1 (IntAct) [PMID 32814053]; CYP4A11 (BIND) [PMID 14633992]; CYP8B1 (BIND) [PMID 15870696]; CYTH2 (BIND) [PMID 14633992]; DAPK1 (BIND) [PMID 14633992]; DCAF13 (BioGRID) [PMID 24981860]; DDB2 (BIND) [PMID 14633992]; DDX18 (BIND) [PMID 14633992]; DDX20 (IntAct) [PMID 32814053]; DDX21 (IntAct/BioGRID) [PMID 28514442]; DDX24 (IntAct/BioGRID) [PMID 28514442, 33961781].
MECP2 interacts with DDX31 (IntAct/BioGRID) [PMID 28514442, 33961781]; DDX42 (BioGRID) [PMID 24981860]; DDX51 (IntAct/BioGRID) [PMID 28514442, 33961781]; DDX54 (IntAct/BioGRID) [PMID 28514442, 33961781]; DDX56 (IntAct/BioGRID) [PMID 24981860, 28514442]; DEAF1 (IntAct) [PMID 29636529]; DGCR8 (IntAct/BioGRID) [PMID 28514442, 33961781]; DLG2 (BIND) [PMID 14633992]; DNALI1 (BIND) [PMID 14633992]; DNMT1 (BioGRID) [PMID 12473678]; DNMT3B (HPRD) [PMID 16331260]; DNMT3L (BioGRID) [PMID 24952347]; DOLK (BIND) [PMID 14633992]; DOLPP1 (BIND) [PMID 14633992]; DPP9 (BIND) [PMID 14633992]; E2F1 (BIND) [PMID 11799066, 11799067]; E2F2 (BIND) [PMID 11799066, 14633992]; E2F3 (BIND) [PMID 11799066]; E2F4 (BIND) [PMID 11799066, 11799067, 15525513, 15782160]; EBNA1BP2 (BIND) [PMID 14633992]; EHD1 (BIND) [PMID 14633992]; EHD3 (BIND) [PMID 14633992]; EHMT1 (IntAct) [PMID 30102379]; EIF2AK2 (IntAct/BioGRID) [PMID 28514442, 33961781]; ELAVL1 (BioGRID) [PMID 19322201].
MECP2 interacts with ENPP4 (BIND) [PMID 14633992]; ENPP5 (BIND) [PMID 14633992]; EPB41L2 (BioGRID) [PMID 24981860]; EPHA1 (IntAct/BioGRID) [PMID 35384245]; EPHA2 (IntAct/BioGRID) [PMID 35384245]; EPHA3 (BIND) [PMID 14633992]; ERCC1 (BIND) [PMID 14633992]; ERCC2 (BIND) [PMID 14633992]; ERCC3 (BIND) [PMID 14633992]; ESF1 (IntAct/BioGRID) [PMID 28514442]; ESR1 (BIND/IntAct/BioGRID) [PMID 15870696, 31527615]; EXOSC4 (IntAct/BioGRID) [PMID 26496610]; EYA3 (IntAct) [PMID 32814053]; EZH1 (BioGRID) [PMID 33961781]; EZH2 (BioGRID) [PMID 27634302]; FAAH (BIND) [PMID 14633992]; FASLG (BIND) [PMID 14633992]; FBL (BioGRID) [PMID 34079125]; FBXO8 (BIND) [PMID 14633992]; FCF1 (IntAct/BioGRID) [PMID 28514442]; FGD1 (IntAct/BioGRID) [PMID 32203420]; FGF2 (BIND) [PMID 14633992]; FGF4 (BIND) [PMID 14633992]; FHIT (BIND) [PMID 14633992]; FLI1 (BIND) [PMID 14633992].
MECP2 interacts with FLRT1 (BIND) [PMID 14633992]; FOSB (BIND) [PMID 14633992]; FOSL1 (BIND) [PMID 14633992]; FOXC1 (IntAct/BioGRID) [PMID 25609649]; FOXE1 (IntAct/BioGRID) [PMID 25609649]; FOXI2 (IntAct/BioGRID) [PMID 25609649]; FOXR1 (IntAct) [PMID 32814053]; FUT3 (BIND) [PMID 14633992]; FXR2 (IntAct/BioGRID) [PMID 28514442, 33961781]; GADD45G (BIND) [PMID 14633992]; GAL (BIND) [PMID 14633992]; GAP43 (BIND) [PMID 14633992]; GBGT1 (BIND) [PMID 14633992]; GDF15 (BIND) [PMID 14633992]; GIPC1 (BIND) [PMID 14633992]; GMPPA (BIND) [PMID 14633992]; GNL2 (IntAct/BioGRID) [PMID 28514442, 33961781]; GPI (BIND) [PMID 14633992]; GSTP1 (BIND) [PMID 14633992]; GTF2B (BioGRID) [PMID 10756192]; GTF2H1 (BIND) [PMID 14633992]; GTPBP10 (IntAct/BioGRID) [PMID 28514442, 33961781]; GTPBP4 (IntAct/BioGRID) [PMID 28514442, 33961781]; GYPC (BIND) [PMID 14633992]; H1-6 (IntAct/BioGRID) [PMID 28514442, 33961781].
MECP2 interacts with H2AC20 (BIND/BioGRID) [PMID 14633992, 21278419]; H2AC25 (BIND) [PMID 14633992]; H2BC10 (IntAct/BioGRID) [PMID 25281560, 34079125]; H2BC18 (IntAct/BioGRID) [PMID 28514442, 33961781]; H2BC21 (BioGRID) [PMID 21278419, 35271311]; H2BC4 (IntAct/BioGRID) [PMID 25281560, 34079125]; H2BC6 (IntAct/BioGRID) [PMID 25281560, 34079125]; H2BC7 (IntAct/BioGRID) [PMID 25281560, 34079125]; H2BC8 (IntAct/BioGRID) [PMID 25281560, 34079125]; H3-3A (BIND/BioGRID) [PMID 15669143, 36089195]; H3-3B (BIND/BioGRID) [PMID 15669143, 36089195]; H3C1 (IntAct/BioGRID) [PMID 25281560, 30102379, 34079125, 36089195]; H3C10 (IntAct/BioGRID) [PMID 25281560, 30102379, 34079125, 36089195]; H3C11 (IntAct/BioGRID) [PMID 25281560, 30102379, 34079125, 36089195]; H3C12 (IntAct/BioGRID) [PMID 25281560, 30102379, 34079125, 36089195]; H3C13 (BioGRID) [PMID 12427740, 21278419]; H3C14 (BioGRID) [PMID 12427740, 21278419]; H3C15 (BioGRID) [PMID 12427740, 21278419]; H3C2 (IntAct/BioGRID) [PMID 25281560, 30102379, 34079125, 36089195]; H3C3 (IntAct/BioGRID) [PMID 25281560, 30102379, 34079125, 36089195]; H3C4 (IntAct/BioGRID) [PMID 25281560, 30102379, 34079125, 36089195]; H3C6 (IntAct/BioGRID) [PMID 25281560, 30102379, 34079125, 36089195]; H3C7 (IntAct/BioGRID) [PMID 25281560, 30102379, 34079125, 36089195]; H3C8 (IntAct/BioGRID) [PMID 25281560, 30102379, 34079125, 36089195]; H4C1 (BioGRID) [PMID 21278419, 30804502].
MECP2 interacts with H4C11 (BioGRID) [PMID 21278419, 30804502]; H4C12 (BioGRID) [PMID 21278419, 30804502]; H4C13 (BioGRID) [PMID 21278419, 30804502]; H4C14 (BioGRID) [PMID 21278419, 30804502]; H4C15 (BioGRID) [PMID 21278419, 30804502]; H4C16 (BioGRID) [PMID 21278419, 30804502]; H4C2 (BioGRID) [PMID 21278419, 30804502]; H4C3 (BioGRID) [PMID 21278419, 30804502]; H4C4 (BioGRID) [PMID 21278419, 30804502]; H4C5 (BioGRID) [PMID 21278419, 30804502]; H4C6 (BioGRID) [PMID 21278419, 30804502]; H4C8 (BioGRID) [PMID 21278419, 30804502]; H4C9 (BioGRID) [PMID 21278419, 30804502]; HBB (BIND) [PMID 14633992]; HBE1 (BIND) [PMID 14633992]; HDAC1 (BioGRID/HPRD) [PMID 12473678, 14593184, 14647463, 16331260, 35831314]; HDAC2 (BioGRID/HPRD) [PMID 15696166, 35831314]; HDAC3 (IntAct/DIP) [PMID 23770565]; HECW2 (BioGRID) [PMID 24163370]; HESX1 (BIND) [PMID 14633992]; HEXIM1 (IntAct/BioGRID) [PMID 24981860]; HIPK2 (IntAct/BioGRID) [PMID 19820693]; HIRA (IntAct/BioGRID) [PMID 28514442, 33961781]; HMGA1 (BioGRID) [PMID 35271311]; HMGB1 (BIND/BioGRID/HPRD) [PMID 11748221].
MECP2 interacts with HMGN2 (BioGRID) [PMID 35271311]; HPDL (BioGRID) [PMID 22939629]; HSD17B7 (BIND) [PMID 14633992]; HSDL2 (BIND) [PMID 14633992]; HSPB1 (IntAct) [PMID 32814053]; HTT (IntAct) [PMID 32814053]; ICAM1 (BIND) [PMID 14633992]; IER2 (BIND) [PMID 14633992]; IER5L (BIND) [PMID 14633992]; IFNW1 (BIND) [PMID 14633992, 15870696]; IGF2 (BIND) [PMID 14633992]; IGF2-AS (BIND) [PMID 14633992]; IGFBP2 (BIND) [PMID 14633992]; IL11 (BIND) [PMID 14633992]; IL1B (BIND) [PMID 14633992]; INSR (BIND) [PMID 14633992]; IQSEC1 (IntAct) [PMID 32814053]; ISY1 (BioGRID) [PMID 24981860]; ITGB3BP (BIND/IntAct/BioGRID) [PMID 14633992, 28514442]; JUN (BIND/IntAct) [PMID 14633992, 15546613, 25609649]; JUNB (BIND) [PMID 14633992]; JUND (BIND) [PMID 14633992]; KAT5 (IntAct) [PMID 32814053]; KCNAB1 (BIND) [PMID 14633992]; KCNAB2 (BIND) [PMID 14633992].
MECP2 interacts with KCNJ14 (BIND) [PMID 14633992]; KLHL20 (IntAct/BioGRID) [PMID 32814053, 33961781]; KLK3 (BIND) [PMID 14633992]; KPNA3 (IntAct/BioGRID) [PMID 24981860, 28514442, 33961781]; KPNA4 (IntAct/BioGRID) [PMID 24981860, 28514442, 33961781, 35271311]; KRTAP8-1 (IntAct) [PMID 32814053]; LAPTM4A (BIND) [PMID 14633992]; LBR (BioGRID) [PMID 19331822]; LENG1 (BIND) [PMID 14633992]; LENG8 (BIND/IntAct/BioGRID) [PMID 14633992, 28514442]; LENG9 (BIND) [PMID 14633992]; LGALS8 (BIND) [PMID 14633992]; LHX4 (BIND) [PMID 14633992]; LIG1 (BIND) [PMID 14633992]; LIMS1 (BIND) [PMID 14633992]; LINC02913 (BIND) [PMID 14633992]; LMNA (BioGRID) [PMID 34079125]; LMNB2 (BIND) [PMID 14633992]; LMO1 (BIND) [PMID 14633992]; LRBA (BIND) [PMID 14633992]; LRP1B (BIND) [PMID 14633992]; LRPAP1 (BioGRID) [PMID 24981860]; LTF (BIND) [PMID 14633992]; LYAR (BioGRID) [PMID 24981860]; LYN (IntAct) [PMID 32814053].
MECP2 interacts with MACROH2A1 (IntAct/BioGRID) [PMID 25417162]; MAN1A2 (BIND) [PMID 14633992]; MANF (BIND) [PMID 14633992]; MAPK1 (BioGRID) [PMID 35271311]; MAPKAPK3 (BIND) [PMID 14633992]; MAX (IntAct/BioGRID) [PMID 25609649]; MCL1 (BIND) [PMID 14633992]; MED13 (BIND) [PMID 14633992]; MEIS1 (BIND) [PMID 14633992]; MELK (BIND) [PMID 14633992]; MEN1 (BIND) [PMID 14633992]; MEPCE (BioGRID) [PMID 24981860]; METAP2 (IntAct/BioGRID) [PMID 28514442, 33961781]; METTL17 (BioGRID) [PMID 24981860]; MFAP1 (BioGRID) [PMID 24981860]; MGARP (IntAct) [PMID 32814053]; MGAT2 (BIND) [PMID 14633992]; MIGA2 (BIND) [PMID 14633992]; MKI67 (IntAct/BioGRID) [PMID 26949251, 28514442]; MKRN2 (BIND) [PMID 14633992]; MLH1 (BIND) [PMID 14633992]; MME (BIND) [PMID 14633992]; MMP1 (BIND) [PMID 14633992]; MPV17 (BIND) [PMID 14633992]; MRPL23 (BIND) [PMID 14633992].
MECP2 interacts with MSH2 (BIND) [PMID 14633992]; MSH5 (IntAct) [PMID 32814053]; MSH6 (BIND) [PMID 14633992]; MTAP (BIND) [PMID 14633992]; MYADM (BIND) [PMID 14633992]; MYBBP1A (IntAct/BioGRID) [PMID 28514442]; MYC (BioGRID) [PMID 35013218]; MYCN (BioGRID) [PMID 35013218]; NAA35 (BIND) [PMID 14633992]; NAP1L3 (IntAct) [PMID 32814053]; NAT10 (IntAct/BioGRID) [PMID 28514442]; NCAM1 (BIND) [PMID 14633992]; NCOR1 (BioGRID/HPRD) [PMID 11441023, 28348241]; NDUFA3 (BIND) [PMID 14633992]; NDUFB6 (BIND) [PMID 14633992]; NEFL (IntAct) [PMID 32814053]; NEK1 (BIND) [PMID 14633992]; NEPRO (IntAct/BioGRID) [PMID 28514442, 33961781]; NFIL3 (BIND) [PMID 14633992]; NKAPD1 (IntAct/BioGRID) [PMID 28514442]; NKTR (BioGRID) [PMID 33961781]; NKX2-1 (BioGRID) [PMID 28192407]; NLE1 (IntAct/BioGRID) [PMID 28514442, 33961781]; NOC2L (IntAct/BioGRID) [PMID 28514442, 33961781]; NOL6 (IntAct/BioGRID) [PMID 28514442].
MECP2 interacts with NOL8 (IntAct/BioGRID) [PMID 28514442, 33961781]; NOP16 (IntAct/BioGRID) [PMID 28514442]; NOP2 (IntAct/BioGRID) [PMID 28514442]; NR2F6 (BIND) [PMID 14633992]; NR5A2 (BIND) [PMID 14633992]; NSD1 (IntAct/BioGRID) [PMID 28514442, 33961781]; NSD2 (BioGRID) [PMID 31248990]; NSRP1 (BioGRID) [PMID 24981860]; NUCKS1 (BioGRID) [PMID 35271311]; NUDT21 (BioGRID) [PMID 24981860]; NUFIP2 (BioGRID) [PMID 24981860]; NUP43 (BioGRID) [PMID 37689310]; NUP50 (BioGRID) [PMID 34079125]; NUP98 (BIND) [PMID 14633992]; NUSAP1 (BioGRID) [PMID 24981860]; NVL (IntAct/BioGRID) [PMID 28514442, 33961781]; OAZ1 (BIND) [PMID 14633992]; OPTN (IntAct) [PMID 32814053]; OSGEPL1 (BIND) [PMID 14633992]; OTUB1 (IntAct) [PMID 32814053]; OTUD7B (IntAct) [PMID 32814053]; PAPPA (BIND) [PMID 14633992]; PARP1 (BIND/BioGRID) [PMID 14633992, 35271311]; PC (BIND) [PMID 14633992]; PCBP1 (BIND) [PMID 14633992].
MECP2 interacts with PDCD11 (IntAct/BioGRID) [PMID 28514442, 33961781]; PDGFC (BIND) [PMID 14633992]; PEX19 (BIND) [PMID 14633992]; PI4KB (BIND) [PMID 14633992]; PIAS1 (IntAct) [PMID 32814053]; PIN1 (BIND) [PMID 14633992]; PINK1 (BIND) [PMID 14633992]; PIP4K2A (BioGRID) [PMID 24981860]; PIP5K1A (BIND) [PMID 14633992]; PIP5K1B (BIND) [PMID 14633992]; PKD2 (BIND) [PMID 14633992]; PLAA (BIND) [PMID 14633992]; PLEKHB1 (BIND) [PMID 14633992]; PLK1 (IntAct/BioGRID) [PMID 26496610]; PLPP3 (BIND) [PMID 14633992]; PNKP (BIND) [PMID 14633992]; POGZ (BIND) [PMID 14633992]; POLR1G (BioGRID) [PMID 34079125]; POLR2A (BIND) [PMID 15899964]; POP1 (BioGRID) [PMID 24981860]; POPDC2 (BIND) [PMID 14633992]; PPARG (BioGRID) [PMID 21151932]; PPIE (IntAct/BioGRID) [PMID 24981860]; PPIL4 (BioGRID) [PMID 24981860]; PPP1R10 (BioGRID) [PMID 24981860].
MECP2 interacts with PRC1 (BioGRID) [PMID 31586073]; PRCP (BIND) [PMID 14633992]; PRNP (BioGRID) [PMID 36543142]; PRPF38A (BioGRID) [PMID 24981860]; PRPF40A (BioGRID/HPRD) [PMID 9171351, 14618241]; PRPF40B (BioGRID) [PMID 14618241]; PRPS1 (IntAct) [PMID 32814053]; PSEN2 (BIND) [PMID 14633992]; PSMB4 (BIND) [PMID 14633992]; PSMC4 (BIND) [PMID 14633992]; PSMD4 (BIND) [PMID 14633992]; PSMD5 (BIND) [PMID 14633992]; PSPC1 (BioGRID) [PMID 24981860]; PTGS2 (BIND) [PMID 14633992]; PTPA (BIND) [PMID 14633992]; PTPN13 (BIND) [PMID 14633992]; PTPN4 (BIND) [PMID 14633992]; PTPRD (BIND) [PMID 14633992]; PTPRG (BIND) [PMID 14633992]; PWP2 (IntAct/BioGRID) [PMID 28514442, 33961781]; PXK (BIND) [PMID 14633992]; PYGM (BIND) [PMID 14633992]; PYHIN1 (IntAct/BioGRID) [PMID 25665578]; QPCTL (BIND) [PMID 14633992]; RAB38 (IntAct) [PMID 32814053].
MECP2 interacts with RAD54L (BIND) [PMID 14633992]; RAF1 (BioGRID) [PMID 36244648]; RARB (BIND) [PMID 14633992]; RASGRP2 (BIND) [PMID 14633992]; RASSF1 (IntAct) [PMID 32814053]; RASSF5 (IntAct) [PMID 32814053]; RBAK (IntAct/BioGRID) [PMID 28514442, 33961781]; RBBP5 (BioGRID) [PMID 37689310]; RBL1 (BIND) [PMID 11799066, 14633992]; RBL2 (BIND) [PMID 11799066, 15525513]; RBM25 (BioGRID) [PMID 24981860]; RBM28 (IntAct/BioGRID) [PMID 28514442, 33961781]; RBMS3 (BIND) [PMID 14633992]; RBPJ (IntAct/BioGRID) [PMID 16763620, 25609649]; RBSN (BIND) [PMID 14633992]; RCOR1 (BioGRID) [PMID 12399542]; REC8 (IntAct/BioGRID) [PMID 24981860]; RELA (BIND) [PMID 14633992]; RFC1 (BIND) [PMID 14633992]; RFX1 (BioGRID) [PMID 35831314]; RFX5 (BIND) [PMID 14633992]; RGS4 (BIND) [PMID 14633992]; RIC1 (BIND) [PMID 14633992]; RIOX2 (IntAct/BioGRID) [PMID 28514442, 33961781]; RNF112 (IntAct) [PMID 32814053].
MECP2 interacts with RNF183 (IntAct) [PMID 32814053]; RNF4 (BioGRID) [PMID 25355316, 29180619]; RPF1 (BioGRID) [PMID 33961781]; RPF2 (IntAct/BioGRID) [PMID 28514442, 33961781]; RPL10A (IntAct/BioGRID) [PMID 28514442]; RPL12 (IntAct/BioGRID) [PMID 28514442]; RPL13 (IntAct/BioGRID) [PMID 28514442, 33961781]; RPL15 (IntAct/BioGRID) [PMID 28514442]; RPL17 (IntAct/BioGRID) [PMID 28514442, 33961781]; RPL18 (IntAct/BioGRID) [PMID 28514442, 33961781]; RPL23A (BIND) [PMID 14633992]; RPL26L1 (IntAct/BioGRID) [PMID 28514442]; RPL27 (IntAct/BioGRID) [PMID 28514442, 33961781]; RPL29 (IntAct/BioGRID) [PMID 28514442]; RPL3 (IntAct/BioGRID) [PMID 28514442]; RPL32 (IntAct/BioGRID) [PMID 28514442, 33961781]; RPL36 (IntAct/BioGRID) [PMID 28514442]; RPL5 (IntAct/BioGRID) [PMID 28514442, 33961781]; RPL6 (BioGRID) [PMID 33961781]; RPL7A (IntAct/BioGRID) [PMID 28514442, 33961781]; RPL8 (IntAct/BioGRID) [PMID 28514442, 33961781]; RPLP2 (IntAct/BioGRID) [PMID 28514442, 33961781]; RPP40 (IntAct/BioGRID) [PMID 28514442]; RPRM (BIND) [PMID 14633992]; RPS19 (BioGRID) [PMID 24981860].
MECP2 interacts with RPS6 (BioGRID) [PMID 34079125]; RPS8 (IntAct/BioGRID) [PMID 28514442, 33961781]; RPS9 (BIND) [PMID 14633992]; RRM1 (BIND) [PMID 14633992]; RRP1B (IntAct/BioGRID) [PMID 28514442, 33961781]; RRP7A (IntAct/BioGRID) [PMID 28514442, 33961781]; RRP8 (IntAct/BioGRID) [PMID 28514442, 33961781]; S100A4 (BIND) [PMID 14633992]; SAMD13 (BIND) [PMID 14633992]; SARS2 (BIND) [PMID 14633992]; SART1 (BioGRID) [PMID 24981860]; SCARNA22 (BioGRID) [PMID 22751105]; SCHIP1 (BIND) [PMID 14633992]; SDAD1 (IntAct/BioGRID) [PMID 28514442]; SELENBP1 (BIND) [PMID 14633992]; SF1 (BIND) [PMID 14633992]; SH3BGRL (BioGRID) [PMID 33961781]; SHC1 (BIND) [PMID 14633992]; SHQ1 (BIND) [PMID 14633992]; SIGLEC12 (BIND) [PMID 14633992]; SIN3A (IntAct/DIP/BioGRID/HPRD) [PMID 9620779, 9620804, 10773092, 11441023, 14593184, 15322089 and 5 more]; SKI (BioGRID/HPRD) [PMID 11441023]; SLC1A2 (BIND) [PMID 14633992]; SLC2A5 (BIND) [PMID 14633992]; SLC35F6 (BIND) [PMID 14633992].
MECP2 interacts with SLC3A2 (BIND) [PMID 14633992]; SLC6A5 (BIND) [PMID 14633992]; SMARCA2 (BIND/IntAct/BioGRID/HPRD) [PMID 15696166, 20093853]; SMARCB1 (IntAct/BioGRID/HPRD) [PMID 1569166, 15696166, 32814053]; SMARCC1 (HPRD) [PMID 15696166]; SMARCE1 (BioGRID/HPRD) [PMID 15696166]; SMC3 (BioGRID) [PMID 22615490]; SMN1 (IntAct) [PMID 32814053]; SMN2 (IntAct) [PMID 32814053]; SNRPA (BIND) [PMID 14633992]; SNRPD2 (BIND) [PMID 14633992]; SNX1 (BioGRID) [PMID 35271311]; SNX27 (BIND) [PMID 14633992]; SOX18 (IntAct/BioGRID) [PMID 21988832]; SOX2 (BioGRID) [PMID 20368621]; SP1 (BioGRID) [PMID 15109260, 20385708]; SP100 (IntAct/BioGRID) [PMID 24981860]; SP110 (BIND) [PMID 14633992]; SP3 (BioGRID) [PMID 20385708]; SPATA12 (IntAct) [PMID 32814053]; SPEG (BIND) [PMID 14633992]; SPI1 (BIND/BioGRID/HPRD) [PMID 14633992, 14647463, 16331260]; SPOUT1 (IntAct/BioGRID) [PMID 28514442]; SPRR1A (BIND) [PMID 14633992]; SPTBN4 (BIND) [PMID 14633992].
MECP2 interacts with SRBD1 (IntAct/BioGRID) [PMID 28514442, 33961781]; SRSF8 (IntAct/BioGRID) [PMID 28514442]; SSR3 (BIND) [PMID 14633992]; STK11IP (BIND) [PMID 14633992]; STX11 (IntAct) [PMID 32814053]; SUMO1 (BioGRID) [PMID 33961781]; SUV39H1 (BioGRID) [PMID 12399542]; SYK (BIND) [PMID 14633992]; SYT8 (BIND) [PMID 14633992]; TACO1 (BioGRID) [PMID 24981860]; TADA3 (BIND) [PMID 14633992]; TAF1 (BIND) [PMID 15899964]; TAF1A (IntAct/BioGRID) [PMID 28514442, 33961781]; TAF1B (IntAct/BioGRID) [PMID 28514442, 33961781]; TAF1C (IntAct/BioGRID) [PMID 28514442, 33961781]; TAF1D (IntAct/BioGRID) [PMID 28514442, 33961781]; TBC1D1 (BIND) [PMID 14633992]; TBC1D17 (BIND) [PMID 14633992]; TBL1X (BioGRID) [PMID 28348241]; TBL1XR1 (IntAct/DIP/BioGRID) [PMID 23770565, 28348241]; TBXA2R (BIND) [PMID 14633992]; TCN1 (BIND) [PMID 14633992]; TEAD2 (IntAct/BioGRID) [PMID 25609649]; TERF2 (BioGRID) [PMID 20811636]; TEX10 (IntAct/BioGRID) [PMID 28514442, 33961781].
MECP2 interacts with TFB1M (IntAct/BioGRID) [PMID 28514442, 33961781]; TFF1 (BIND) [PMID 15870696]; TFF2 (BIND) [PMID 15870696]; TFF3 (BIND) [PMID 15870696]; TFPT (BIND) [PMID 14633992]; TGFB1 (BIND) [PMID 14633992]; TGFBR2 (BIND) [PMID 14633992]; TM4SF4 (BIND) [PMID 14633992]; TMA16 (BioGRID) [PMID 24981860]; TMEFF1 (BIND) [PMID 14633992]; TMEM41B (BIND) [PMID 14633992]; TNC (BIND) [PMID 14633992]; TNFSF18 (BIND) [PMID 14633992]; TNS1 (BIND) [PMID 14633992]; TOP1 (BioGRID) [PMID 24981860]; TOP3A (IntAct/BioGRID) [PMID 28514442, 33961781]; TOPBP1 (BIND) [PMID 14633992]; TOPORS (BIND) [PMID 14633992]; TP53 (BioGRID) [PMID 32807901]; TP53BP2 (BIND) [PMID 14633992]; TP53I3 (BIND) [PMID 14633992]; TRAF5 (BIND) [PMID 14633992]; TREX1 (BIND) [PMID 14633992]; TRIM5 (BIND) [PMID 14633992]; TRIM58 (BIND) [PMID 14633992].
MECP2 interacts with TRIM6 (BIND) [PMID 14633992]; TRIM67 (BioGRID) [PMID 36215168]; TRIM69 (IntAct) [PMID 32814053]; TRIM74 (IntAct) [PMID 32814053]; TRIP12 (IntAct/BioGRID) [PMID 28514442, 33961781]; TRMT1L (IntAct/BioGRID) [PMID 28514442, 33961781]; TSEN34 (BIND) [PMID 14633992]; TSGA10 (BIND) [PMID 14633992]; TSPAN32 (BIND) [PMID 14633992]; TTF1 (BIND) [PMID 14633992]; TTYH1 (BIND) [PMID 14633992]; TUFT1 (BIND) [PMID 14633992]; TWNK (IntAct/BioGRID) [PMID 28514442, 33961781]; TXN (IntAct) [PMID 32814053]; UBE2I (BioGRID) [PMID 34133714]; URB1 (IntAct/BioGRID) [PMID 28514442, 33961781]; URB2 (IntAct/BioGRID) [PMID 28514442, 33961781]; UTP23 (BioGRID) [PMID 33961781]; UVRAG (BIND) [PMID 14633992]; VHL (BIND) [PMID 14633992]; VPS72 (BIND) [PMID 14633992]; WDR19 (BIND) [PMID 14633992]; WDR36 (IntAct/BioGRID) [PMID 28514442, 33961781]; WEE1 (BIND) [PMID 14633992]; WFS1 (IntAct) [PMID 32814053].
MECP2 interacts with XAB2 (BIND/BioGRID) [PMID 14633992, 24981860]; XPA (BIND) [PMID 14633992]; XPC (BioGRID) [PMID 22939629]; XPR1 (BIND) [PMID 14633992]; XRCC6 (BioGRID) [PMID 30585729]; YBX1 (BioGRID) [PMID 16251272, 22615490]; YY1 (BioGRID) [PMID 20504995, 24981860]; ZBTB2 (BioGRID) [PMID 33301849]; ZCCHC17 (IntAct/BioGRID) [PMID 28514442, 33961781]; ZNF263 (BioGRID) [PMID 32051553]; ZNF302 (BIND) [PMID 14633992]; ZNF330 (BioGRID) [PMID 34079125]; ZNF354A (IntAct/BioGRID) [PMID 28514442]; ZNF483 (IntAct/BioGRID) [PMID 28514442, 33961781]; ZNF593 (IntAct/BioGRID) [PMID 28514442]; ZNF610 (BIND) [PMID 14633992]; ZNF613 (BIND) [PMID 14633992]; ZNF687 (BIND) [PMID 14633992]; ZNF800 (IntAct/BioGRID) [PMID 28514442, 33961781]; ZNF880 (BIND) [PMID 14633992]; ZPR1 (BIND) [PMID 14633992]; ZRANB1 (BioGRID) [PMID 35944360].
MECP2 is in a complex with HDAC1 (CORUM) [PMID 9620804, 15696166]; HDAC2 (CORUM) [PMID 9620804]; SIN3A (CORUM) [PMID 9620804, 15696166]; SMARCA2 (CORUM) [PMID 15696166]; SMARCE1 (CORUM) [PMID 15696166].